Organism: Homo sapiens
Source: miEAA, NPInter precursor

microRNAs (1):
- hsa-mir-29c

microRNA set: MATN1-AS1
